# water transport pathway

Organism: Rattus norvegicus
Source: Rat Genome Database Pathway Ontology annotations
Evidence codes: ISO sequence orthology; TAS traceable author statement

The pathways by which water flows into and out of the cell and into and out of sub-cellular compartments for multi-cellular organisms, mediated by members of the aquaporin family of water channels (WCP). The 13 members identified in mammals are grouped into three subfamilies: aquaporins, selective for water; aquaglyceroporins, permeable to both water and small molecules; superaquaporins, the sub-cellular aquaporins. WCPs belong to the superfamily of major intrinsic proteins (MIPs).

Genes annotated directly (9):
- Aqp5 (aquaporin 5): ISO PMID:19096774
- Aqp6 (aquaporin 6): ISO PMID:19096774
- Aqp7 (aquaporin 7): TAS PMID:19096774
- Aqp3 (aquaporin 3 (Gill blood group)): TAS PMID:19096774
- Aqp9 (aquaporin 9): ISO PMID:19096774
- Aqp2 (aquaporin 2): TAS PMID:19096774
- Aqp4 (aquaporin 4): ISO PMID:19096774
- Aqp10 (aquaporin 10): ISO PMID:19096774
- Aqp1 (aquaporin 1): ISO PMID:19096774

Identifier: PW:0000419
Parent terms: is a transport pathway
